# Hereditary breast cancer ORPHA:227535

Organism: Homo sapiens
Source: Enrichr library Orphanet Augmented 2021
Set type: genes associated with a disease
Resource: http://www.orphadata.org/

Genes (108):
- MAD2L1 (mitotic arrest deficient 2 like 1)
- RAD54L (RAD54 like)
- CENPI (centromere protein I)
- FIRRM (FIGNL1 interacting regulator of recombination and mitosis)
- SUV39H2 (SUV39H2 histone lysine methyltransferase)
- DBF4 (DBF4-CDC7 kinase regulatory subunit)
- CENPE (centromere protein E)
- SPC24 (SPC24 component of NDC80 kinetochore complex)
- SGO1 (shugoshin 1)
- PRR11 (proline rich 11)
- CLSPN (claspin)
- KIF15 (kinesin family member 15)
- MCM10 (minichromosome maintenance 10 replication initiation factor)
- ESPL1 (extra spindle pole bodies like 1, separase)
- DDIAS (DNA damage induced apoptosis suppressor)
- BRCA2 (BRCA2 DNA repair associated)
- PCLAF (PCNA clamp associated factor)
- PARPBP (PARP1 binding protein)
- DNA2 (DNA replication helicase/nuclease 2)
- PLK4 (polo like kinase 4)
- BRCA1 (BRCA1 DNA repair associated)
- KLLN (killin, p53 regulated DNA replication inhibitor)
- TTK (TTK protein kinase)
- ATAD5 (ATPase family AAA domain containing 5)
- SMC4 (structural maintenance of chromosomes 4)
- KIF18B (kinesin family member 18B)
- KNTC1 (kinetochore associated 1)
- CIP2A (cellular inhibitor of PP2A)
- FANCI (FA complementation group I)
- GINS1 (GINS complex subunit 1)
- WDR76 (WD repeat domain 76)
- KIF20B (kinesin family member 20B)
- RRM2 (ribonucleotide reductase regulatory subunit M2)
- CENPK (centromere protein K)
- ORC1 (origin recognition complex subunit 1)
- NCAPG2 (non-SMC condensin II complex subunit G2)
- CEP152 (centrosomal protein 152)
- NUSAP1 (nucleolar and spindle associated protein 1)
- MTBP (MDM2 binding protein)
- RAD18 (RAD18 E3 ubiquitin protein ligase)
- BRIP1 (BRCA1 interacting DNA helicase 1)
- GINS4 (GINS complex subunit 4)
- ECT2 (epithelial cell transforming 2)
- DEPDC1B (DEP domain containing 1B)
- NDC80 (NDC80 kinetochore complex component)
- KIF14 (kinesin family member 14)
- TICRR (TOPBP1 interacting checkpoint and replication regulator)
- GEN1 (GEN1 structure-specific endonuclease)
- WDHD1 (WD repeat and HMG-box DNA binding protein 1)
- POLE2 (DNA polymerase epsilon 2, accessory subunit)
- DLGAP5 (DLG associated protein 5)
- DIAPH3 (diaphanous related formin 3)
- CKAP2L (cytoskeleton associated protein 2L)
- BUB1 (BUB1 mitotic checkpoint serine/threonine kinase)
- KIF18A (kinesin family member 18A)
- PPM1D (protein phosphatase, Mg2+/Mn2+ dependent 1D)
- NEIL3 (nei like DNA glycosylase 3)
- NEK2 (NIMA related kinase 2)
- EXO1 (exonuclease 1)
- SLC67A1 (solute carrier family 67 member 1)
- SKA3 (spindle and kinetochore associated complex subunit 3)
- MKI67 (marker of proliferation Ki-67)
- ERCC6L (ERCC excision repair 6 like DNA helicase)
- MMS22L (MMS22 like, DNA repair protein)
- SGO2 (shugoshin 2)
- DTL (denticleless E3 ubiquitin protein ligase adapter)
- TPX2 (TPX2 microtubule nucleation factor)
- FBXO5 (F-box protein 5)
- HMMR (hyaluronan mediated motility receptor)
- RAD51 (RAD51 recombinase)
- CHAF1B (chromatin assembly factor 1 subunit B)
- KIF23 (kinesin family member 23)
- XRCC2 (X-ray repair cross complementing 2)
- SHCBP1 (SHC binding and spindle associated 1)
- ARHGAP11A (Rho GTPase activating protein 11A)
- CDC6 (cell division cycle 6)
- BUB1B (BUB1 mitotic checkpoint serine/threonine kinase B)
- CDCA2 (cell division cycle associated 2)
- NUP155 (nucleoporin 155)
- MELK (maternal embryonic leucine zipper kinase)
- ASPM (assembly factor for spindle microtubules)
- TTF2 (transcription termination factor 2)
- EZH2 (enhancer of zeste 2 polycomb repressive complex 2 subunit)
- ESCO2 (establishment of sister chromatid cohesion N-acetyltransferase 2)
- CDH1 (cadherin 1)
- HJURP (Holliday junction recognition protein)
- POLQ (DNA polymerase theta)
- CHEK1 (checkpoint kinase 1)
- CHEK2 (checkpoint kinase 2)
- PRC1 (protein regulator of cytokinesis 1)
- TOP2A (DNA topoisomerase II alpha)
- NCAPG (non-SMC condensin I complex subunit G)
- KNL1 (kinetochore scaffold 1)
- AUNIP (aurora kinase A and ninein interacting protein)
- HELLS (helicase, lymphoid specific)
- STIL (STIL centriolar assembly protein)
- SKA1 (spindle and kinetochore associated complex subunit 1)
- FANCD2 (FA complementation group D2)
- GTSE1 (G2 and S-phase expressed 1)
- SPC25 (SPC25 component of NDC80 kinetochore complex)
- BLM (BLM RecQ like helicase)
- KIF11 (kinesin family member 11)
- MCM8 (minichromosome maintenance 8 homologous recombination repair factor)
- CENPF (centromere protein F)
- ATAD2 (ATPase family AAA domain containing 2)
- RFWD3 (ring finger and WD repeat domain 3)
- PALB2 (partner and localizer of BRCA2)
- CENPL (centromere protein L)
